# HOXA5 (homeobox A5)

Organism: Homo sapiens
Source: ChEA3 tissue library, skin
Content: genes co-expressed with the factor in samples of this tissue

Co-expressed genes (300):
SPDYC, HOXB9, HMX1, RHOXF1P3, MNX1, E2F6P4, LBX1, RP6-24A23.6, POU4F1, RP11-345F18.1, CDX2, NKX2-5, RADX, SPINK2, SHISA8, GBX1, RPS2, P2RX2, HEY1, AMOT, BARHL2, HOXD13, IRS4, PRDM13, GATA4,
FUZ, PDX1, CRYGD, IGLVIVOR22-1, ZNF703, RPS4X, ALKAL1, HES4, FOXC1, CYP4F32P, PABIR2, ZNF768, ZNF503, UTS2R, FOXRED2, NUP62CL, FSCN1P1, GSTM3P1, CALCB, DUX4L10, DUX4L11, DUX4L14, DUX4L15, CSPG5, RPL12P4,
RP11-703I16.3, EEF1DP6, SLAIN1, FAM50A, RP11-214K3.25, KB-226F1.4, NKX3-2, HAND1, H2BW1, PDIA2, CBY2, RHOXF1P1, RP11-676B18.2, C19orf81, PARP1, HRG, EEF1G, RP11-392C20.1, GLA, EXO1, CSNK1E, SLC60A2P1, DHFR, URAD, RP11-641D5.1,
GPC5, ESX1, CIMAP1D, SMIM45, SPATA4, GOT2P5, SOWAHA, OR13Z2P, HMGN1, RPL39, HTATSF1, CLEC4F, BCOR, RPL36A, TAT, SIX3, TP53TG3E, CDT1, C1QL4, NKX2-3, ATPAF1, RP5-827C21.1, ZCCHC12, RASGEF1C, MAP3K15,
TAS2R2, EPHA7, NAMPTP3, HOXD10, CKB, HOXB6, PRR14, ISYNA1, CH17-60O17.6, TSC22D3, HOXC4, AP000936.1, NKX2-2, FZD9, PYCR2, SCML1, RP11-507M3.1, C1orf35, RP11-283C24.2, IMPG2, FRS3, AC007365.4, CRHR1, PLD6, MZT1,
RPRM, EMD, BEX2, RP11-680G24.4, MPI, FBXL21P, RNF138, GINS2, BOLA1, DDX25, FGF12, SNAP91, PKD2L2, THAP7, NT5C1A, CDC7, DUSP9, AC009477.7, ECEL1, PRYP2, PPP1R27, HTATSF1P1, COQ8A, IGHVIII-47-1, NTMT2,
OAZ3, SNF8, RPS15AP38, SRSF9, TSPY18P, TSPY19P, ELOCP9, PVALB, RP5-1021I20.7, RP11-266I3.8, BRK1P2, FGFR3P1, OR7E126P, AL049872.1, AC005042.1, AC006499.9, AC008622.1, AC009121.1, AC011380.1, AC012363.1, AC016734.1, AC018902.1, AC022210.1, AC026449.1, AC055866.1,
AC063956.1, AC063956.2, AC069499.1, AC073130.2, AC104581.1, AC105009.1, AL138751.1, AL158839.1, AL162426.1, AL356135.1, AP001888.1, CH17-184J24.2, CH17-184J24.3, CH17-184J24.4, CH17-220P3.1, CH17-220P3.2, CH17-220P3.3, CR759815.1, CR847794.1, CT476828.15, CT476828.7, CT476828.8, GU182339.6, GU182343.5, GU182351.11,
GU182354.3, GU182354.5, GU182358.3, IGHD1-1, IGHD1-14, IGHD1-20, IGHD1-26, IGHD1-7, IGHD1OR15-1A, IGHD1OR15-1B, IGHD2-21, IGHD4-11, IGHD4-17, IGHD4-23, IGHD4-4, IGHD4OR15-4A, IGHD4OR15-4B, IGHD5-12, IGHD5-18, IGHD5-24, IGHD5-5, IGHD5OR15-5A, IGHD5OR15-5B, IGHD6-13, IGHD6-19,
IGHD6-25, IGHD6-6, IGHD7-27, IGHV1OR16-2, IGHVIII-22-2, REXO1L10P, RP1-66C13.2, RP11-145M9.2, RP11-147B8.3, RP11-157B13.10, RP11-23E10.5, RP11-324E6.8, RP11-32B5.4, RP11-483E23.12, RP11-536P16.11, RP6-166C19.17, RP6-166C19.18, RP6-166C19.20, RP6-166C19.23, SPDYE13, TRBD1, TRDD1, TRDD2, TRDD3, USP9YP24,
VN1R105P, WI2-1043J20.1, XXBAC-BCX105G6.11, RP11-395E19.5, NMTRS-TGA3-1, RP11-1437A8.2, AC010518.3, IGHVII-67-1, RP11-76H14.5, CTD-2057D4.2, RP11-529J17.5, RP11-468N14.8, IGHD3OR15-3A, IGHD3OR15-3B, REXO1L9P, TRIM60P10Y, RP11-586K12.5, CTD-3216D2.4, USP9YP16, DNAJC19P2, AC008641.1, GU182352.6, RP11-104D21.1, IGHVIII-26-1, RP4-655C5.7,
ELOCP10, ELOCP34, RP11-413N13.1, RP1-37N7.7, AC006445.1, ELOCP12, ELOCP6, DDX59, AC126407.1, IGHVIII-67-2, IGHVIII-67-3, USP9YP33, AC010518.2, TSPY16P, NKX2-4, RP11-726G23.8, GU182338.2, RAB9AP5, RP1-81D8.6, RP11-100N3.2, RP1-169P22.2, RP11-548K12.11, AC053503.2, SLC25A1P2, NUP210P2
